Gene set: PMC2268054 F1
Species: Homo sapiens
Database: Enrichr library PFOCR Pathways 2023
Study: PMC2268054
Set type: genes read from a pathway figure of a published paper
Resource: https://pfocr.wikipathways.org/

Genes (9):
- GAB1 (GRB2 associated binding protein 1)
- JAK1 (Janus kinase 1)
- LIF (LIF interleukin 6 family cytokine)
- GRB2 (growth factor receptor bound protein 2)
- OSM (oncostatin M)
- STAT1 (signal transducer and activator of transcription 1)
- JAK2 (Janus kinase 2)
- STAT3 (signal transducer and activator of transcription 3)
- IL11 (interleukin 11)
